Relations of Homo sapiens RPL34-DT in MSigDB transcription factor motif sets, through Pathway Commons

RPL34-DT has its expression controlled by ATP12A; ELF1; GABPA; GABPB1; GABPB2; HNF4A; LEF1; VSX1.